IREB2 (Homo sapiens): relations recorded in curated interaction databases

IREB2 interacts with ALDH3B1 (IntAct/BioGRID) [PMID 28514442, 33961781]; ALYREF (BioGRID) [PMID 33961781]; APOBEC3D (BioGRID) [PMID 33961781]; APP (BioGRID) [PMID 21832049]; ARL15 (IntAct/BioGRID) [PMID 28514442, 33961781]; BORCS8 (BioGRID) [PMID 33961781]; CAMKK2 (BioGRID) [PMID 33961781]; CAMKMT (BioGRID) [PMID 26186194, 33961781]; CBS (BioGRID) [PMID 22863883]; CCNF (BioGRID) [PMID 36114006]; CCNL2 (IntAct/BioGRID) [PMID 26186194, 28514442, 33961781]; CIAO1 (BioGRID) [PMID 23891004, 33393230]; CIAO2A (BioGRID) [PMID 23891004, 33393230, 33961781]; CIAO2B (BioGRID) [PMID 23891004]; ELAVL2 (IntAct/BioGRID) [PMID 28514442, 33961781]; ENSA (IntAct/BioGRID) [PMID 28514442]; FBXL5 (IntAct/BioGRID) [PMID 19762596, 19762597, 24778179, 31229404, 32126207, 35490179]; GAGE1 (BioGRID) [PMID 33961781]; GSPT2 (BioGRID) [PMID 33961781]; H1-5 (IntAct/BioGRID) [PMID 30021884]; HS1BP3 (BioGRID) [PMID 33961781]; INSL3 (IntAct/BioGRID) [PMID 26186194, 28514442, 33961781]; KCTD10 (BioGRID) [PMID 31280863]; LEMD3 (BioGRID) [PMID 35831314]; LIN28A (BioGRID) [PMID 33961781].
IREB2 interacts with MAP2K2 (BioGRID) [PMID 35831314]; MCCC1 (IntAct/BioGRID) [PMID 30021884]; MDM2 (BioGRID) [PMID 31907996]; NCOA6 (BioGRID) [PMID 35831314]; NDUFA9 (IntAct/BioGRID) [PMID 30021884]; NDUFS7 (BioGRID) [PMID 33393230]; NHERF1 (BioGRID) [PMID 26344197]; OTUB1 (BioGRID) [PMID 33393230]; OTUD3 (BioGRID) [PMID 35490179]; PABPC5 (BioGRID) [PMID 33961781]; PAIP1 (BioGRID) [PMID 33961781]; PSMA3 (BioGRID) [PMID 22079093]; RAF1 (BioGRID) [PMID 36244648]; RBCK1 (BIND/BioGRID) [PMID 12629548, 16039587, 17822790]; RGS20 (BioGRID) [PMID 33961781]; SF1 (BioGRID) [PMID 26344197]; SHMT1 (BioGRID) [PMID 35831314]; SRSF7 (BioGRID) [PMID 33961781]; STUB1 (BioGRID) [PMID 32947011]; TERT (BioGRID) [PMID 23741361]; TFRC (BioGRID) [PMID 31907996, 35271311]; TNPO1 (BioGRID) [PMID 22863883]; TOP3B (BioGRID) [PMID 34709727]; UBA2 (BioGRID) [PMID 22863883]; USP53 (IntAct/BioGRID) [PMID 21988832].
IREB2 interacts with VHL (BioGRID) [PMID 15777842]; YBX1 (BIND/BioGRID/HPRD) [PMID 12192037]; ZNF174 (BioGRID) [PMID 33961781].